# ZNF610 (zinc finger protein 610)

Organism: Homo sapiens
Source: ChEA3 tissue library, cervix
Content: genes co-expressed with the factor in samples of this tissue

Co-expressed genes (300):
RP11-628J14.1, SLC60A2P1, GBP1P1, FAM110D, PCNX2, FGF8, SLC4A1, EMX2, SCUBE1, LMO3, GDPGP1, ZNF578, PPM1N, RP5-994D16.11, HMGN1P14, CNDP1, AMER3, SLITRK1, FAM76A, SYCP3, ZNF75A, CACNA1A, RP11-345J4.3, ALG14, TRIM72,
ELAVL3, EFR3B, CNR2, FAM178B, SLC15A1, GNPTAB, RP1-34L19.1, FGF18, AC006509.7, BAG4, LRRC37A, GPR83, PPIAL4G, RNASEH2B, CCNDBP1, CDKL1, NOVA1, LYPD4, ADCY9, FCGR2A, AC074141.3, ZNF320, BROX, RIPPLY3, SRGAP2B,
GPR35, SULT1A1, GPATCH2, SLC25A48, C9orf78, ZSWIM1, RAB2B, CTC1, MIR9-1HG, U2AF1L4, ZNF66, RND2, PPARA, IL1RAPL1, UBTFL11, TTC39C, HINT3, GPLD1, SLC23A3, LGI1, PCDHB1, DPP6, RP11-325O24.5, FAM234B, CELF5,
ZNF333, AC083899.1, MDGA2, HES7, DAW1, RP11-93O17.2, USF1, OPRK1, SERAC1, FOXB1, KLLN, LRRC4C, RAB12, AC008686.1, PPIL6, DCLRE1C, PARD6B, CELF4, HNF1B, KB-1980E6.2, ZNF483, MTHFD2P1, RPS2P45, LRRC19, PAX5,
KCNMB4, PSG2, EMCN, RP11-154D6.2, RPS3AP46, SIAE, FBXL17, PDE11A, CNKSR2, CACNA1E, ZNF285, AFMID, SLC26A4, GPM6B, MON1B, MS4A10, ZNF652, CD180, ADAMTS18, GRIA4, CCDC170, RND1, FMR1, RHD, RSRC1,
ENPP1, KXD1, TMC5, SLC25A42, SPATA4, LLNLF-187D8.1, CTD-2062F14.2, NIFKP4, AC004386.4, SYT14, RP11-451G4.2, MYO3B, AC091493.1, TNFRSF13C, ADRB1, ARHGAP44, PRCP, GCM1, FAM124A, MIXL1, TBR1, MMACHC, SFI1, PCSK2, CCNC,
PIGX, POU2F3, ATP8A2, DOK2, PCDH9, EIF1AY, ZBTB20, ZSCAN2, ABC7-42418200C9.1, MIR1915HG, ZNF284, AARS1P1, ABC12-47043100G14.2, ABC9-43961700F1.1, ABCB10P1, ABHD17AP8, AC002127.2, AC004386.3, AC004866.1, AC005042.1, AC005176.3, AC005357.1, AC005626.3, AC006070.12, AC006133.3,
AC006133.7, AC006328.1, AC006335.10, AC006335.6, AC006366.3, AC006390.4, AC006445.1, AC006499.9, AC006987.5, AC006989.2, AC007115.3, AC007274.2, AC007274.5, AC007322.1, AC007322.3, AC007322.5, AC007322.7, AC007742.3, AC007967.3, AC007967.4, AC008173.1, AC008622.1, AC008641.1, AC008746.10, AC008984.5,
AC009121.1, AC009161.1, AC009237.13, LINC03052, AC009237.4, AC009237.5, AC009237.6, AC009491.1, AC009491.2, AC009494.3, AC009892.2, AC009892.5, AC009892.9, AC009947.2, AC009965.1, AC010086.5, AC010141.1, AC010141.4, AC010141.6, AC010141.8, AC010153.3, AC010518.2, AC010518.3, AC010655.1, AC010731.6,
AC011233.2, AC011380.1, AC011998.2, AC012005.2, AC012075.1, AC012363.1, AC013269.5, AC013442.1, AC016694.2, AC016734.1, AC016907.2, AC016991.1, AC017019.1, AC018880.2, AC018892.8, AC018902.1, AC019185.3, AC022210.1, AC023128.2, AC023274.4, AC023274.6, AC024361.1, AC026449.1, AC037482.2, AC053503.2,
AC055866.1, AC062016.1, AC063956.1, AC063956.2, AC068135.1, AC068287.1, AC069499.1, AC073130.2, AC078899.4, AC079767.3, AC083939.1, AC084121.14, AC087499.8, AC087651.1, AC087651.2, AC091069.1, AC091304.1, AC092421.1, AC092601.1, AC092628.3, AC097463.2, AC098784.1, AC103563.2, AC103563.6, AC104389.1,
AC104389.2, AC104581.1, AC105009.1, AC106883.1, AC114755.2, AC126407.1, AC127391.3, AC133104.2, AC136896.2, AC151960.1, ACTR3BP1, ACTR3BP6, AE000659.41, AE000660.21, AF196972.10, AF228730.13, AF254982.2, AGGF1P5, AGGF1P6, AGKP1, AL049872.1, AL135842.1, AL138751.1, AL158839.1, AL162426.1
